molecular function inhibitor activity (GO:0140678)
Rattus norvegicus, miEAA, GO Annotations indirect mature

microRNAs (17):
rno-miR-144-3p, rno-miR-93-5p, rno-miR-200a-3p, rno-miR-212-3p, rno-miR-21-5p, rno-miR-21-3p, rno-miR-26a-5p, rno-miR-140-5p, rno-miR-138-5p, rno-miR-34a-5p, rno-miR-221-3p, rno-miR-132-3p, rno-miR-216a-5p, rno-miR-9a-5p, rno-miR-351-5p, rno-miR-26b-5p, rno-miR-222-3p
